Hereditary non-polyposis colorectal cancer syndrome
Homo sapiens, DisGeNET, all sources

UMLS: C1112155
Class: Congenital Abnormality

Score 0.3 or more (27):
- MSH6 (mutS homolog 6)
- MSH2 (mutS homolog 2)
- PMS2 (PMS1 homolog 2, mismatch repair system component)
- FAN1 (FANCD2 and FANCI associated nuclease 1)
- MLH3 (mutL homolog 3)
- ATM (ATM serine/threonine kinase)
- BARD1 (BRCA1 associated RING domain 1)
- CDH1 (cadherin 1)
- CDKN1B (cyclin dependent kinase inhibitor 1B)
- CTNNA1 (catenin alpha 1)
- EPHX1 (epoxide hydrolase 1)
- KRAS (KRas proto-oncogene, GTPase)
- EPCAM (epithelial cell adhesion molecule)
- MLH1 (mutL homolog 1)
- MSH3 (mutS homolog 3)
- PIK3CA (phosphatidylinositol-4,5-bisphosphate 3-kinase catalytic subunit alpha)
- PMS1 (PMS1 homolog 1, mismatch repair system component)
- PTPRJ (protein tyrosine phosphatase receptor type J)
- RPS20 (ribosomal protein S20)
- SMARCA4 (SWI/SNF related BAF chromatin remodeling complex subunit ATPase 4)
- TGFBR2 (transforming growth factor beta receptor 2)
- XRCC4 (X-ray repair cross complementing 4)
- EXO1 (exonuclease 1)
- CHEK2 (checkpoint kinase 2)
- SEMA4A (semaphorin 4A)
- NFKBIZ (NFKB inhibitor zeta)
- PALB2 (partner and localizer of BRCA2)

Score below 0.1, mostly text-mined (4):
MRC1, CTNNB1, MIR223, MIR31
